# leukotriene metabolic process

Organism: Dictyostelium discoideum
Source: Gene Ontology annotations
Aspect: biological process
Evidence codes: IEA electronic annotation

The chemical reactions and pathways involving leukotriene, a pharmacologically active substance derived from a polyunsaturated fatty acid, such as arachidonic acid.

Genes annotated directly (1):
- DDB_G0290291 (hypothetical protein): involved in, IEA

Identifier: GO:0006691
Synonyms: leukotriene metabolism
Parent terms: is a icosanoid metabolic process
